Organism: Arabidopsis thaliana
Source: Plant Cistrome DAP-seq (O'Malley et al. 2016)
Assay: DAP-seq on PCR-amplified, unmethylated leaf genomic DNA
Peaks: 11848
Target rule: peak summit from 1,000 bp upstream to 200 bp downstream of the gene start

Genes with a peak near their start (3069):
AT1G71000, AT3G46666, SNX2b, FAP2, AT3G46850, AT1G47970, AT2G35580, AT4G15160, AT1G69300, RABB1a, AT3G62950, AT3G02070, MCC1, AT2G28330, AT5G65340, AT5G39430, AT2G36720, AT5G65015, AT5G38314, AT4G11390, AT2G25690, AT3G52240, AT5G49540, AT3G22968, ROPGEF2,
AT1G68950, AT1G63660, AT3G10415, AT3G44810, AT1G22670, AT3G12100, BON1, LIN2, CBL2, AT1G48040, AT3G50620, AT1G23600, AT3G01572, AT4G10740, AT5G37570, FTSH12, ZIP8, AT1G56345, DSS1(V), AT4G02405, AT3G57958, AT5G39471, AT4G14240, AT5G04045, AT5G64541,
AT5G44220, AT5G14390, STH, AT3G46990, AT5G48440, HPL1, AT5G37270, NRAMP2, AT4G38340, ENT7, AT4G05430, AT2G02910, AT3G60972, AT4G03220, UBP7, AT5G53540, AT3G24508, TNO1, AT2G39590, SAUL1, AT1G06830, AT1G50410, CRF1, AT3G08870, AT1G13920,
SUMM2, RPS5A, AT1G13880, AGT2, ATTRX4, AT2G24510, AT1G77650, AT1G62981, AT5G27967, AT4G31060, ELP1, AT3G28956, AT5G05640, CDPK6, AT1G05510, AT1G16930, AT1G26400, AT3G33293, AT2G31790, AT1G24440, AT1G54530, NHL8, AT1G60370, RLK4, AKR4C10,
AT5G65900, OTP43, AT3G22250, AT5G55210, EML1, AT2G36632, MAC5A, AT3G25670, AT5G56440, AT1G54790, AT2G22120, AT3G45400, MMT, PIPK11, AT3G02120, AT3G62560, TDX, PPX1, AT1G62045, AT4G24175, GATA6, AT3G25790, AT1G29790, AT5G48750, SNAP29,
AT5G41850, AT3G51075, AT5G35695, AT1G75200, AT5G02502, AT1G23830, AT3G15410, ABCI19, DR4, AT5G46130, LCR68, AT5G25300, AT4G37235, LGT5, AT1G74730, AT3G13224, AT1G31660, AT1G30910, SEC8, ARI10, AT5G37460, AT5G55830, AT3G58300, AT5G05710, SmD3,
AT4G08267, CDS2, AT2G25640, RFO1, AT4G33540, AT1G20790, AT5G16420, CYSA, AT3G50030, AT3G16560, EBS, YUC5, RPS2, ALDH10A9, SYP41, AT3G19440, AT1G66070, AT5G10010, ATGA2OX3, AT1G77570, CYP704A2, LACS6, AT4G39790, RAPTOR2, AT4G22860,
AT2G36700, SMO2-2, AT3G23160, STRS2, AT5G11620, AT5G57885, AT4G18090, PFA-DSP4, AT2G35480, AT2G35140, MIR394b, AT4G23470, AT4G10507, AT3G16990, AGL53, AT1G69280, AT3G06760, GATA14, AT2G17170, AT1G54575, AT5G67510, RAP74, OXS3, AT3G02645, TBL1,
AT2G23070, ERD3, AT1G32930, MKK7, ENOC, AT1G63590, AT1G79090, AT1G14640, AT2G20590, AT3G06330, AT1G55546, GS1, AT1G53163, MIR842, RLP35, AT1G72030, AT5G15500, PHO2, AT5G44050, RCI3, TAR1, LYM3, AT1G11940, NCED2, UGT84A3,
AT5G04350, UBC17, AT1G78995, AT3G30456, AT1G14780, MIR157c, scpl23, AT2G35859, AT1G76350, AT4G33720, EDA30, AT3G60290, AT3G02300, AT4G24780, AGL97, MIND, AT5G54210, AT4G00170, AT4G22840, AT2G18720, PAP6, AT5G37890, AT3G24830, U2AF35B, MGDC,
AT3G27860, OPR2, AT2G40233, PSAE-2, SEP2, AT1G61790, AT5G18320, AT5G61490, MIOX5, AT3G10950, AT2G20250, AT4G19520, AT2G31271, AtkdsA1, AT1G16489, AT1G14710, AT1G31240, AT5G20190, LHCA1, VPS26B, FMN/FHY, AT1G29785, CYCB3;1, AT3G55750, AT5G16900,
AT1G69480, CYP94B1, AT2G44420, AT5G41250, TPP, SNRK2.2, FKBP53, TBL3, WIH1, AT2G43450, AT2G27505, RGTA1, Mik, DEG15, AT4G09850, AT4G38290, AT3G50845, AT5G35740, AT4G26225, AT3G12850, CLPB3, RPL27AB, NRPB8A, AT5G61412, ZIP4,
BT3, LHCA4, AT1G13050, RBP47C, PUP16, AT5G14430, AT2G40800, GASA4, AT1G01660, AT4G15650, SMAP2, AT3G19910, AT4G14300, AT4G12065, AT1G26773, ENODL10, AT5G25500, CERK1, BRD4, RTM2, AT5G67390, AT4G08330, NDC1, AT2G15110, AT3G22040,
MIR396b, AT5G11250, AT4G19900, AT3G13350, WRKY43, FRS7, AT1G70430, ATOEP16-2, AT5G41120, AT3G09030, AT5G37170, AT3G23570, AT1G58090, AT3G20280, AT5G38640, AT5G53360, AT3G20720, AT1G12938, GR-RBP5, AT1G28007, AT1G64830, AT2G27160, GolS3, AT4G18080, AT2G38160,
YSL3, AT3G18020, AT2G32580, AT5G48550, AT3G59160, AT4G29480, SRC2, AT5G56800, GUS2, AT1G66475, AT1G61700, AT3G18190, AT5G65480, AT4G39240, MIR835, AT5G54010, AT2G36140, AT4G19180, AT4G07965, GRF13, TIL2, LOH1, AT5G56452, EMB3111, VSR5,
AT4G15640, AT4G00585, PFA-DSP5, AT5G65615, AT5G41430, AILP1, SRG3, AT4G37510, AT4G35410, VPS15, VDD, AT3G13030, MCM6, AT1G16445, BOU, AT5G64010, AT3G03890, AT5G55510, AT1G29850, AT2G02510, AT5G51650, IMS2, XTH28, AT4G17620, AT3G45851,
AT1G27590, AT5G18130, AT3G62930, AT3G29638, AT5G50010, TAF4B, AT1G15230, AT5G41390, AT1G62310, AT3G11510, F8H, AT3G27610, ECT5, Tic20-I, ATML1, IQD1, AT3G53310, CRR22, AT3G60075, AT5G03250, AT2G37000, AT2G43180, AT3G24513, AT4G29420, AT5G49152,
AT5G44040, AT2G02148, AT1G26200, AT3G32960, AT3G09890, SAD1, AT5G24316, AT2G18465, GAUT13, RAB1A, AT1G55680, AT5G49950, MTR4, UGT74D1, AT3G02650, ARC5, AT1G01305, AT5G51270, RABG3B, AT4G27875, GSTU4, SOT7, RPL3P, CLPX, B120,
AT3G63320, AT3G09510, SWEET1, TIM23-2, AT1G64100, AT5G15940, AT5G65760, AG, AT4G25250, AT1G09794, AT3G57910, AT5G52330, AT3G02330, PNC2, ATMRK1, Pol{lambda}, CYCD3;2, FAH2, EMB2024, AT2G04845, AT1G45165, AT5G56670, AT5G51170, AT5G54375, AT2G02370,
AT2G22960, SAR1B, EICBP.B, AT3G21790, CSLE1, AT3G61800, CEJ1, ER, AT3G09040, CRF5, AT3G51580, AT5G21090, AT1G01240, AT5G57887, AT5G04080, AGL75, VLN5, AT2G30460, FBA7, AT1G12490, AT4G15080, AT5G51110, AT5G50040, AT5G18940, AT1G67930,
AT5G35560, NET3C, PRS2, PUP7, ATMPK8, CYP705A6, AT4G33565, AT2G39610, TAS1C, AT1G52330, AT1G17310, AT5G01440, AT3G07480, AT1G18170, AT4G37090, TTA2, AT5G38840, AT4G03260, AT5G55290, AT4G31355, AT4G31130, AT5G49860, PDIL5-3, SQE2, AT5G16960,
AT2G24140, AT3G61680, AT1G79480, AT2G35830, PEX3-1, AT3G12180, AT1G72460, AT5G50136, AT4G22120, AT5G44973, NAC13, ARFB1A, RAD23A, AT4G10160, AT2G04700, ROC3, AT1G29950, NIT1, ZAT7, BCAT7, AT5G26250, SKIP1, AT5G24240, AT1G34480, AT4G07675,
AT3G02910, RPH1, A/N-InvB, AT5G10680, AT1G71520, ADK, AT1G48390, NAT12, ATSAC1, ROC5, AT1G64370, EXPA2, CYP72A9, AT2G13630, PLA2-BETA, AT1G30290, AT3G58900, AT1G67540, AT5G61940, SUC9, AT4G18930, AT4G36850, AT1G52790, AT3G14260, UGT76E12,
pBRP2, AT2G37840, ROD1, SBT1.3, AT4G27585, AT1G55440, AT3G09870, RIC5, AT5G05570, AT4G03000, PP2C74, UBP20, AT5G50460, AT1G34360, AT3G62850, AT3G20260, CTEXP, AT3G47120, AT1G34060, ATG3, AT3G17998, RHS19, TPS12, LpxD2, AT4G14500,
ZIP7, APC2, LEA18, MYB1, AT3G53830, UTR1, AT1G13310, AT5G62900, AT4G18372, PP2-A5, AT1G11510, AT1G56418, AT1G22885, AT3G12370, BAM1, AT5G09300, AT1G78750, AT4G39986, AT1G57600, AT4G09940, AT3G54470, ABCE2, CNGC12, XTH14, AT1G61400,
SUVH3, emb1187, AT3G57980, AT3G22980, AT3G25460, AT4G25300, AT5G07152, XRCC2, PIA1, CUL1, VDAC3, URE, AT1G48580, AT2G22610, AT5G20430, AT1G37162, CRK12, AT5G13760, AT3G60790, AT5G60963, AT3G06545, AT3G51510, FPS2, SIGE, AT3G49970,
STK, AT1G26580, AT5G59610, TOPP2, AT2G29870, AT3G59940, AT3G07690, AT1G44542, AT5G20170, PRPL28, AT2G46060, AT1G80630, CSLA10, AT1G73320, SDH1-2, AT1G12800, AT4G35110, CCS, AT2G38010, AT2G36355, AT3G60410, AT5G38270, AT5G48335, SCPL43, EMB2247,
AT2G23060, AT4G00651, AT4G00520, AT5G40700, AT5G37790, CYCD6;1, AT5G07770, AT5G54090, AT3G27140, AT4G38550, AT5G49200, AT5G66290, AT3G26550, AT5G54890, AT3G26990, AT1G74453, LFY, AT3G14860, PSAH-1, AT3G01810, M17, AT1G78930, AT1G32010, PAP17, AT3G54440,
AT1G29370, SNAP30, AT5G06260, TRFL1, UPL6, AT1G04000, AT3G19630, AUF1, VDAC2, AT2G43300, AT1G56080, AT1G28327, AT4G11750, AT3G55870, MIR447a, AT5G18065, YSL2, WIN2, AT3G60286, AT3G11800, AT4G17910, AT3G49520, AT5G23840, BUD2, AT3G07150,
AT3G11780, AT5G40810, AT1G17330, AT1G14600, AT4G15890, AT3G20920, AT2G37880, DGK2, FC1, AT4G14290, AT3G24700, ALN, AT4G27700, AT4G10730, AT4G00590, AT1G72530, GDPD6, LFR, AT5G61260, AT2G15710, AT1G33480, AT1G10586, NUDT8, PAP20, AT4G02760,
AT3G48820, AT3G01010, AT2G28940, AT1G27210, AT4G28480, AT1G23120, AT3G57010, AT4G27250, AT1G30800, ULI3, AT5G20180, AT1G76520, AT4G18060, YLMG2, MFP1, ACA1, AT1G66190, AT5G05010, AT1G13360, AT2G30530, AT1G05210, DABB1, POP2, AT5G37290, AT4G20430,
AT1G77620, AT5G10020, AGL24, AT1G80950, AT5G45780, AT4G34670, FLA20, AT4G18100, ENO1, AT5G14600, AT1G67238, AT3G19970, AT5G60760, AT5G03030, AT4G03580, AT4G00238, AT2G33710, AT1G72840, AT3G29740, AT5G36230, AT3G06830, AT3G61962, AT5G18005, PRL, AT2G19350,
XBAT35, IMPA-2, AT4G06688, AT3G01030, AT5G09310, AT5G20447, AT4G29400, NRT2.4, UDG4, EMB3137, ALA3, AT5G16800, AT4G12590, AT3G43230, AT4G27590, AT3G54310, AT2G39690, AT5G61360, XTH4, AT4G09840, AT5G43185, LZF1, AT4G16670, GNL1, AT3G51070,
AT2G43255, AT4G15953, PLDALPHA2, AT1G23230, AT2G28430, AT5G66052, AT3G22470, AAT, TUB7, ANNAT8, AT2G40640, rps15ab, AT3G24929, SYNC1, FLD, AT2G03320, SBH1, AT5G17460, GLE1, AT5G53310, AT1G24080, AT5G07572, AT1G04770, AT1G79260, NOI,
AT3G25470, AT3G26880, AT3G58910, AT3G19300, AT3G01313, AT5G23640, BGAL12, AT2G44798, AT3G50860, NPG1, AT4G24370, AT4G04960, AT5G26090, RTM1, AT2G39860, Hrd1B, MLP34, RBP45A, AT1G67210, AT3G27473, AT5G59270, CIB5, AT1G60095, bHLH121, EIF4B2,
AT2G43720, AT1G74250, ATGP4, AT5G15950, AT3G58310, AT1G56350, AT3G30730, AT5G24070, AT1G50110, AT4G04972, AT1G29140, AT1G34160, AT4G17390, AT4G17718, AT1G49700, PGL1, CCA1, AT2G33970, AT5G51310, AT5G42610, TBL11, ASL9, AT4G04360, PROPEP6, AT3G09500,
iqd17, ECT6, AT1G67350, AT2G39270, TRP1, AT5G40910, CHUP1, AT5G54920, AT5G62510, AT4G36590, AT2G05310, AT2G24370, AT5G16610, AT5G37840, AT3G28958, AT3G32052, GRP14, AT1G11740, EXPA14, AT5G56920, EDA35, AT3G19310, AT1G74456, PAE2, GAUT12,
AT5G14650, AT3G17370, AT1G21738, AT5G64735, ARA12, AT3G59510, AT1G78040, PUT4, EMB1075, JR1, TBL2, AT2G07362, AT2G32050, AT2G12977, AT1G51550, AT5G61310, AT1G68820, AT5G47740, AT5G63100, AT4G31350, AT5G27550, AT3G10116, ADH1, ATL2, NRPC2,
P5CS1, SIRANBP, FBA8, AT2G05600, AT2G29430, AT5G64710, AT1G51440, AT5G39240, MGT1, AT3G49540, AT3G16712, AT1G29820, AT5G25580, AT2G14255, FCLY, AT5G63120, SAUR27, UCC1, AT4G28703, UCC3, AT5G11080, GLN1;4, AT4G14330, AT1G69520, MET1,
AT1G79130, AT5G55800, AT3G51500, AT2G36510, AT5G16410, AT2G46170, AT3G17270, AT3G05570, AT3G28550, AT5G50012, AT1G12250, AT2G39490, AT1G18420, AT5G14370, DHS2, AT1G55625, PUP9, AT1G24090, AMT1;4, AT1G32020, AT1G73580, SPD1, AT4G31620, AT3G30230, AT1G75720,
AT2G45500, AT1G08580, AT2G37780, FAB1D, COR314-TM2, AT1G69730, AT1G55630, AT5G56390, AT3G15395, ATSPS4F, AT2G41790, BSM, AT3G49060, AT4G05091, AT5G04320, AT5G53100, AT5G25080, CLPP6, AT4G18870, AT3G18180, 4CL3, LSH10, MBD6, emb1417, AT1G68080,
AT3G27550, PMEI5, ORP3C, GolS6, AT3G09850, WTF1, AT1G70030, TRM33, TBL45, AT2G20500, AT5G56940, AT2G24380, AT3G13845, AT3G16510, NF-YB5, CAT3, AT3G02250, GSTZ1, HAM1, NBS1, AT4G28811, AT3G03970, AT5G59850, AT4G02720, AT1G30300,
PGK, AT5G48270, HSFA1D, AT2G31945, CIPK15, AT4G10680, TIP1;3, AT4G26280, AT5G15802, AT5G54630, AT3G23390, AT1G76570, AT2G38250, ckl12, AT1G67620, AT2G04045, AT2G25500, AT5G38750, AT2G36500, AT3G06620, AT1G28240, AT5G16300, CYP705A23, AT4G26670, AT2G24250,
AT4G29250, AT1G62820, SSP, MYB12, AT1G62950, AT4G26350, AT1G18773, ABCB16, LUL3, AT5G25050, HEMB1, SUVH4, AT4G11680, AT4G38900, AT1G07520, PRA1.A3, AAC1, LCR15, NRT1.8, CPK21, AT5G47490, AT4G18380, AT1G05350, AT4G02840, AT5G37430,
EMB2217, AT5G24840, AT3G57340, SYP72, SPR1, AT2G37195, AT3G51290, AT4G27790, AT4G34500, AT2G31010, AT3G51530, AT1G78990, CNBT1, AT2G18540, AT1G79990, AT5G03110, AT3G59170, ESK1, PGIP2, AT3G07460, AT4G11770, AT4G26730, CXE5, AT5G43790, PPT1,
AT4G02540, AT3G24000, AT1G32630, AT1G49015, NRPB2, AT2G29820, AT4G00872, AT1G04470, SBI1, PSP, AT3G44510, SEC22, AT5G05985, AT5G62780, PTI1-4, MTM2, AT4G31880, AT3G01311, MOS14, AT4G35905, PFD3, SYTA, AT5G44582, SCPL12, AT5G19630,
AT5G45530, RSL2, AT4G02610, AT4G30790, AT1G24360, AT5G51730, UMAMIT43-psi, AT3G03080, RGLG3, BLH11, AT4G03570, AT1G72900, AT4G29110, NUDT16, AT2G39790, EDR1, AKR4C11, AT5G24250, MAKR5, ERF1-3, AT1G50080, AT2G04900, AT4G18440, OPT1, AT4G37225,
AT5G41265, AT5G41380, ATG18C, AT2G22660, AT1G54320, AT1G75960, XYLT, AT1G09245, AT5G51590, CPK14, AT4G38545, RNS1, MEE49, AT1G73650, LTP5, emb2170, AT5G47930, AT2G21440, RBCS3B, AT3G32180, TGA3, APC4, AT5G46871, AT3G43120, AT2G33420,
DGK4, AT1G08900, AT4G18110, AT5G18090, WRKY9, AT5G56120, AZG1, CYP96A8, AT1G58420, AT3G45540, AT5G63220, AT3G15090, PIN1AT, AT1G05520, PUM18, HAT14, AT3G04184, DGAT2, AT5G28220, AT1G66450, AT4G20420, AT1G25550, AT3G16740, AT1G23460, AT2G07290,
AT4G02630, ML3, AT4G15670, AT4G19045, AT2G19270, PHT1;5, SLD2, AT1G74510, AT5G49530, AT1G20735, AT2G40270, AT1G34300, ACHT3, AT5G65660, SIR, AT4G36791, AT3G04760, TAP46, AT2G13272, AT5G54095, AT3G33494, AT3G54880, AT2G42390, AT1G78840, Fes1A,
AT3G46950, AT1G55040, AT2G14660, AT4G37560, AT2G30720, AT3G20230, AT5G03420, AT3G18420, AT1G51290, AT5G41840, AT2G43140, KUP3, AT2G23755, THE1, MIOX4, AT3G19810, TOPP8, EMB1144, AT2G38640, AT1G24330, AT5G15510, AT1G78730, AT4G13968, FAS1, DAL1,
AT4G30830, AT3G27880, AT5G10400, SHA, AT1G48560, AT3G01570, AT5G48835, AT1G01130, AT1G74330, TMT2, AT4G33660, AT5G24460, AT1G74929, AT2G24390, RRC1, AT1G68300, AT5G09910, AT1G33910, AT4G31450, AT5G66340, AT1G64840, AT1G22850, AT4G10815, AT2G22400, FKBP15-1,
AT1G24320, AT3G51980, AT5G24830, PLDP2, AT3G29070, SAP7, AT1G32780, AT4G15020, AT3G48060, MTP11, AT3G16040, LIF2, AT2G30000, AT3G18870, AT5G62065, AT2G39130, AT5G49690, AT2G32520, AT1G26771, AT5G27530, AT4G28440, SPX1, AT4G11355, AT1G75180, GLR2.2,
AT5G11640, PCL1, FH, AT4G03505, AT2G34380, AT1G69290, AT3G57680, PES1, RLK1, AT3G59845, AT1G64235, AT5G18720, AT3G48830, AT4G11170, TUB2, AT1G70790, AT5G18250, AT4G27050, AT5G35690, AT3G07300, AT5G45280, AT4G17990, AT2G29070, AT3G26010, AT1G05894,
AT1G42525, AT1G27260, AT2G32840, AT3G45245, IAA19, BCAT-2, PPC2, AT5G57210, AT5G24750, AT1G33900, SYP124, FKBP12, COL3, AT1G23610, AT1G26100, BPM5, AT5G04347, AT2G19750, AGL105, AT3G08880, AT1G15240, MAPKKK21, AT5G44690, AT2G22110, ERD9,
AT2G17360, AT4G02210, AT1G52860, AT5G66940, PR1, AGL83, AT4G33490, ATX1, BAG1, AT1G69510, LAF1, BZIP60, AT4G12760, AT1G21327, AT2G17695, AT2G21920, AT1G13460, AT5G44065, PRP39-2, HBI1, ASE3, INT3, SK32, AT5G06890, EXO70A2,
ABCC1, AT1G74220, AT2G40230, AT3G28430, AT1G20500, AT4G22850, AT1G07440, AT3G22970, AT5G04920, AT5G40090, AT5G37670, AT1G17500, SDR4, KNU, AT3G25550, AT5G21080, MEE39, AT2G40130, AT1G53030, AT4G24530, AT3G57460, AT2G36670, AT1G03920, AT3G24715, AT1G72645,
AT4G33666, AT3G20620, AT3G24180, AT1G05562, AT5G42405, SAG12, AT1G32720, RABG3d, AT5G59600, HSBP, SEOa, DGK3, AT3G17410, AT3G10440, AT4G01023, AT2G18910, AT3G58110, AT4G25940, AT3G08680, AT2G35585, TAF4, LHCB3, AT1G55750, ROL5, AT5G23710,
AT1G23690, AT2G01160, AT3G50170, ERF1-1, AT3G50373, LNO1, MUB2, AT2G16595, AT5G35604, AT5G40590, CRK10, ABCI11, AT5G58490, AT1G53635, AT3G44006, AT2G20070, AT1G30455, AT1G19210, AT2G33006, ROPGEF8, AT2G33260, MC8, AT5G44970, HDR, AT1G56290,
AT3G25099, NF-YA7, PHT4;3, ARFB1C, AT3G13600, AT1G21395, PSAL, AT3G19240, AT3G52390, AT3G58760, AT2G36145, COX15, bZIP5, AT5G27560, SOFL1, PRXQ, AT4G16790, AT5G20885, AT1G03350, AT3G12860, AT1G33250, CDC45, TRM30, AT4G17453, PAP11,
AT4G30570, PDCB5, ATHAL3B, MIR319a, PRORP1, ITPK4, AT1G49475, AT4G05630, AT3G18880, AT5G38030, TRM22, AT1G73600, AT5G04910, AGC1.7, PAP5, AT3G51540, AT4G05060, TAS2, FRS3, DUT1, XTH29, AT5G50230, ATRER1A, mSFC1, IDH2,
AT5G26800, AT3G28570, GLIP2, AT1G02210, AT2G37420, AT1G52800, AT1G23270, AT5G05430, DHS, SAUR68, AT1G34050, AGO9, AT4G02485, STY8, AT1G22800, EMB1444, FANCM, AT2G10450, RS31a, AT2G21570, AT4G32265, AT1G52350, AT5G20120, AT1G11120, AT4G35880,
AT5G18730, AT4G29360, AT1G01180, AT5G16860, GA20OX4, ADF10, AT1G27530, AT1G14820, AT2G03180, AT3G53740, AT3G27220, EMB2799, AT1G70350, AT4G31530, AT4G23000, NAC006, GSTU22, AT1G75360, AT5G61540, AT4G20310, UREG, NTL, AT4G16155, AT3G19790, AT3G05540,
AT4G28430, AT1G05960, AT5G63190, PP2C5, PRA1.A2, AT3G23900, CDKB2;2, AT5G05070, LBD35, KPHMT1, AT5G51260, IPK2a, AT3G48480, AT1G46554, COP13, AT5G02890, AT2G35310, PUT2, GCP2, AT3G57960, AT2G34590, AT3G43432, AT1G12810, AT2G36261, AT3G30235,
BSMT1, AT2G01060, AT5G63130, AT5G08230, CKA3, AT1G66300, AT5G49525, AT3G05425, GLYI7, AAK6, CLC-F, BRCC36B, RHA1B, C/VIF1, ADT6, HMT2, AT5G48860, AT5G59945, KMS2, AT3G21910, AT3G57580, EIF2 ALPHA, GH9B11, AT1G15370, AT1G73920,
AT4G03230, MAPKKK15, AGD11, AT5G44350, AT3G44840, AT3G25210, AT3G11280, AT5G26610, AT1G65483, PP2CG1, AT4G17215, AT3G17540, AT2G42020, AT5G53150, AT5G57230, AT3G53840, scpl2, AT1G31710, AT1G77138, AT2G20210, AT5G10410, AT3G29830, SAG18, UBP10, AT1G52780,
AT3G24332, AT1G04480, TGG3, AT1G20540, AT3G44718, ABC4, AT5G59410, AT1G22630, AT5G41100, HBP5, AT1G55700, AT1G03650, AT5G36190, CYP93D1, CYCA1;1, AT4G26660, AT5G09620, APO2, PRR9, AT1G04090, AT4G18220, AT3G30841, AT1G56190, PAO1, AT3G45900,
AT4G23460, AT1G22470, NET1C, AT1G13910, AT1G28640, AT1G01570, PUB17, AT2G31725, AT3G25030, AT2G41090, AT1G61240, AT2G23390, AT2G04280, HTB11, MIR399a, AT5G41320, AT1G62181, AT5G65570, KNATM, AAR3, WRKY46, NUDT7, AT3G43110, AT5G40670, AT3G62940,
AT4G13600, AT2G26090, AT1G33940, AT5G22150, PEPC1, AT4G14368, sks3, AT1G19750, P5CS2, AT5G16130, AT5G47435, AT4G16630, AT4G34360, AT1G23640, WR3, AT1G05270, AT1G69710, DEG16, AT5G49060, AT1G70209, AT5G04980, AT1G52325, CCB3, AT1G71410, ARP,
AGD4, AT2G44230, AGP12, AT1G09680, AT1G63730, AT4G35750, ACS10, PUP12, LON2, AT1G18770, PUP4, MIR162a, AT5G40855, ATSK12, AT5G03440, STE1, PAP19, AT1G72660, AT5G05790, AT5G23650, AT1G34070, AT1G09870, ABCG17, AT3G04855, AHP3,
AT5G51030, AT2G25130, IDN2, UPS1, AT1G03960, AT2G28440, HAG2, NF-YB12, AT1G63100, AT5G09450, PRA1.H, AT1G26970, AT4G09950, CB5-E, CYP86B1, AT5G41860, SUFE2, DAR3, PHT4;1, AT4G19430, UGT73B1, AT3G50520, AT5G06265, CHR1, AT2G18240,
AT1G56085, PWP2, AT5G12010, AT2G36854, AT2G37050, ELF8, AT1G18980, AT1G66060, ZKT, AT5G62730, AT5G43755, AT3G48570, AT1G10780, AT3G15870, CORI3, AT1G77600, AT1G67780, AT5G24050, VPS46.2, AT1G55030, AT2G24020, CPSF160, AT2G33705, AT2G02050, MAD2,
HMG, AT2G06020, GATA10, AT1G13970, AT3G17380, AT3G20365, AT5G28442, AT1G21510, AT3G60080, AT5G36228, AT3G06840, AT3G07340, SDG40, STZ, AT1G35320, XPL1, AT5G49380, AT3G06019, SLAH4, AT1G54050, AT3G45580, AT2G46190, AT3G10860, AT1G23110, AT1G29520,
AT5G56200, AT4G32090, AT1G21326, RRP4, SLOMO, AT4G11440, AT1G12470, AT5G17073, FDM1, AT4G18740, AT2G38180, MIR159c, HUB1, AT5G53048, SAUR20, AT5G08200, AT5G05795, EIF3C, AT4G35030, AT3G14280, SNOR30, AT2G02520, AT4G36640, AT4G20970, NFXL2,
PK1, PDLP4, AT1G77680, AT3G16270, AT4G29750, AT4G01170, AT1G31940, RLP3, AGL21, AT1G67890, AT2G46910, AT4G26450, AT3G19800, PIRL9, AT1G57777, AT5G13950, UPS2, NADK2, AT2G03460, UAH, EEL, FLP1, UCH3, AT4G26180, AT1G73020,
AT1G78790, NAM, AT5G51440, AT4G13030, AT3G26820, AT1G60070, AT3G03240, AT2G43500, AT5G50990, SNF7.1, AT4G05310, AT3G12915, AT1G70505, PAPS2, AT1G20040, AT4G39520, AT5G02860, AT5G57570, TET14, NRPB12, AT2G03930, AHA10, AT2G41920, ELF4-L1, AT1G70360,
ACD1-LIKE, AT3G23700, KUP5, AT5G44720, AT4G04370, AT1G69330, AT1G34042, AT2G34270, CDC48C, GDH3, AT3G49550, FAR1, AT4G27980, AT2G31560, AT3G46420, LBD39, NF-YB4, AT4G39590, AGD6, DET1, COR413IM1, AT3G16190, AT1G16825, J8, AT4G09360,
AT3G28190, AT3G15860, AT4G09520, AT1G46696, VRN2, AT2G35900, AT2G17140, AT5G51740, AT1G30920, AT2G02590, AT1G37113, AT1G29060, AT4G32330, AT1G33680, SCPL49, AT4G37230, EMB2761, AT3G27230, AT3G16210, LIS, DSEL, AT5G03445, AT4G34415, WRKY55, EDA5,
AT1G14190, AT2G24530, AT2G37700, AT4G29390, IMPA-4, AT1G16830, CYP705A27, MIR827, NRT2.2, AT5G14260, AT3G44330, LHCB4.1, LCV3, RAD51, AT2G15500, PAP10, AT3G11285, AT3G12880, AT1G16430, AT3G08990, TERT, PATL2, TL29, AT3G58540, SFC,
scpl1, rps15ae, AT3G17030, SOT17, AT3G56870, TOP3A, PRR3, AT5G54870, APG7, CRD1, APRL7, AT5G46915, AT5G07960, AT4G19380, SEC1A, AT2G43310, AT3G01400, AT5G60700, AT4G21630, NPY5, AT4G21445, AT1G30160, TOPP6, AT5G26290, APR1,
AT2G28060, AT1G17150, AT4G16640, AT1G06240, NRPB6B, AT5G40860, ORP3B, SQE6, VIM5, AT5G23750, AT1G01230, MLS, AT3G50020, AT4G36270, AT5G14210, AT1G29180, AT4G01810, MGP1, AT3G28620, ESC, AT5G35950, AT5G45020, TIP, TBL18, AT3G47480,
ABCC2, AT3G25200, SDH4, AT5G01365, AT1G30430, LCR43, AT4G26940, MGD2, AT5G66050, FRB1, SDH2-3, BZIP28, AT2G45720, AT1G16350, AT3G23470, AT1G62250, AT5G33806, HSFA1E, AT5G17340, AT5G64190, AT1G33612, SOS2, AT4G15840, AT4G20350, RER1B,
AT3G50210, AT1G10090, AT2G22590, AT3G49740, MUTE, ALDH10A8, CPK27, AT3G53580, AT5G46060, AT3G60070, AT5G40100, AT5G38396, AT2G24650, IRT1, AT2G38350, AT1G33860, AT1G67790, RSH3, AT3G17460, MED31, MAB1, CRSH, TRM9, AT5G11020, AT3G51057,
AT4G30040, UBC35, ML5, EYE, AT5G03850, AT4G15700, AT5G59170, AT5G21005, AT3G10430, GLT1, AT3G11470, AT1G61990, ABCB18, AT4G03965, AT1G79980, FBP, EXPB3, AT4G26240, CCD8, AT4G17850, LCR84, AT4G02220, PER1, NRPB9B, AT5G11290,
AT2G03630, RLP45, PR5K, AT2G46915, AT1G54880, AT1G58025, AT1G22460, FAAH, AT4G12700, AT3G30430, AT5G23930, MBF1C, UGT71B1, AT1G15120, AT1G27695, SAL1, AT3G47490, ACR10, AT3G61180, AT5G47900, AT4G20290, AT5G09445, AT3G31430, AT5G16453, AT3G45660,
TOC132, ACR6, AT5G17370, AT1G49560, AT3G07273, AT3G23450, ARF6, AT2G29360, AT5G37920, MIR829, AT5G13720, AT5G42825, AT3G43250, FIP1, AAP8, AT2G04235, AT3G25750, AT1G22140, AT1G72620, AT3G61360, TRH1, MIR395f, ARI15, AT1G68180, AT2G36053,
U2.2, AT1G22860, XCT, RAB8, AT1G08040, DER1, MUR1, AT5G35970, DER2.1, AT5G49500, AT5G18190, NFXL1, AT5G15300, AT1G45160, AT5G11240, AT2G33760, AT3G09860, AT3G15640, AT1G18410, ftsh3, AT5G49680, AREB3, AT1G01500, DUR3, TMT3,
AT3G42148, AT3G26730, AT1G68680, AT1G80880, MES16, UBC37, DCP5-L, AT3G61678, AT1G27710, OPT9, AT3G57780, BG1, AT3G49055, AT1G31910, AT5G64500, LCR17, bHLH39, AT1G01170, AT2G04850, AT5G38390, ATP-PRT1, AT5G49015, AT3G17520, AT3G17900, AT4G25885,
PDF2, AT3G06610, AT5G56325, WRKY67, PTR1, AT5G10745, AT4G26795, AT1G71760, ACA4, AT2G25560, GSTU23, AT1G57780, AT5G57720, AT3G51720, AT3G17712, AT1G15385, AT4G11690, AT4G10400, AT1G48650, AT5G60080, EXO70G1, SAG20, AT1G20760, AT2G17710, AT3G58600,
AT5G47190, AT4G09120, AT5G58880, AT1G67170, CNGC4, SPP, AT3G01015, IQD16, AT4G23970, SPL14, AT1G80290, AT3G26750, AT4G21950, PPCK2, AT1G68700, AT5G18750, AT5G28150, AT4G16710, MSS3, AT3G52565, AT4G29370, AT4G17410, AT5G67050, AT2G34190, AT3G03790,
AT5G13140, AT1G29951, AT1G11480, AT4G12070, AT2G45910, AT1G29840, SIGF, AT3G45285, AT5G26622, AT5G03330, MEE3, AT1G59725, AT3G05675, AT5G44960, AT1G72340, AT5G42770, AT2G46120, AT5G16590, AT3G09340, GAUT4, AT5G66970, AT1G10120, AT1G31950, P58IPK, AT5G37667,
IPP2, AT1G61780, AT3G50910, AT4G35130, NP1, VTI13, AT5G37280, TPPH, AT5G11480, AT4G33500, AT1G49590, AT5G47980, PRPS20, RD21B, AT2G21550, AT1G22610, BSK8, DL1C, APT5, GUS1, TIFY7, NP2, AT4G31680, AT4G15885, AT5G01130,
AT1G17160, FEY, AT5G47290, AT3G09480, UBA2A, MIR845b, AT1G02480, HDA08, NIT4, AT4G29490, AT3G16840, SKU5, AT1G70600, AT4G03250, AT1G78760, AT4G18070, ACD1, AT1G06900, AT4G16650, ARD4, AT2G01260, UMAMIT38, AT1G67875, ZW18, AT1G61860,
GONST2, AT1G71090, AT5G55270, SPHK1, NF-YA5, AT3G31051, AT3G18210, AT5G22730, AT4G38120, AT2G18270, SOS1, WRKY25, AT5G02815, NUDT24, AT1G29830, ERD5, CaS, AT1G20940, GALK, AT3G11770, AT5G50140, AT3G05430, AT1G25300, AT5G47970, AT5G57700,
OPT2, AT2G37510, TAO1, AT1G16916, AT4G01210, HKT1, AT1G71080, AT1G13200, AT2G29770, PDF1A, AT1G76830, AT2G28620, AT4G10870, LST8-2, AT1G04945, TMO6, UBQ3, PR5, AT4G32920, AT3G11310, AT1G11710, RECQL2, AT1G51380, scpl6, AT1G48912,
AT5G24593, AT1G69450, AT5G38570, AT5G57310, AT3G09975, AT1G71250, AT3G12590, AT1G76290, AT1G15190, AT2G22650, AT5G20790, RST1, AT3G53980, AT2G21340, AT2G39640, AT4G27435, AT5G06670, AT3G26616, NDA2, RLP55, AT2G31810, AT5G47890, DCAF1, AT5G26990, AT1G21835,
AT5G46660, AT3G20270, AT4G25410, AT4G22610, AT2G19960, SMP2, PRX52, OTP82, RLK902, ERF1, AT3G52870, AT1G47495, ECR1, AT4G19160, AT3G57280, AT4G14490, AT3G04210, MLH1, AT5G07710, PI4K GAMMA 7, GFAT, AT3G49744, AT2G15560, AIG2L, KCR1,
AT3G19230, AT1G33760, PHYC, KPL, AT4G26680, AT2G22425, SYP81, PUM7, AT5G09995, MLO6, AT1G18050, AT5G22140, CEG, AtATG18a, AT3G44755, AT2G34740, AT1G30515, AT1G12805, PHT4;2, SGT, AT1G30880, AT5G66985, AT4G12600, DWA1, AT5G62627,
AT2G43560, AT3G03570, AT2G31490, AT2G16870, AT5G18330, AT5G62580, TET5, AT1G77682, GT-1, SMT1, AT4G14390, AT3G11630, AT1G80130, AT4G17960, AT3G09110, AT3G53775, SDE5, PCME, ADS1, AT5G47530, AT5G20165, EXPA8, AT3G08530, PCS2, SYP61,
AT5G25475, AT3G44171, TAG1, AT1G23450, AT1G13370, CK1, AT3G20362, HD2B, LST8-1, AT4G37180, AT4G34412, AT1G10455, AT2G31005, AMT2, TCP12, PP2-B1, MIR828, AT1G71530, NAKR2, EXPB6, AT1G50100, AT1G80500, AT4G03380, AT5G50423, AT5G53487,
AT2G01023, AT4G34140, SIP2;1, AT5G53140, AT2G33950, AT4G34170, AT2G22030, AT5G05365, AT5G60710, AT5G66600, AT2G46490, AT3G27900, AT5G19120, AT1G19690, CDG1, UCNL, TCP2, AT1G51340, AT4G38060, AT1G02391, AT3G19780, AT2G30020, RFC1, RTFL4, AT2G22160,
AT1G12030, AT4G39810, ETP1, AT3G53820, AT4G26980, AT1G01540, RLP29, AT1G32950, AT3G17530, AT4G09750, AT3G01430, AT1G48550, AT1G56630, HIR2, SEN1, CHX3, ASB1, ECT7, AT1G60995, MIR870, NF-YB11, AT3G03070, AT2G38740, AT5G63070, AT3G27555,
SAG101, PSAT1, AT1G52650, RLP54, RBL, AT5G54910, RLM1, AT3G59910, AT4G39880, AT2G45250, MBD4, AT3G59290, AT5G41614, AT3G01360, DGD2, AT2G46890, AT4G32700, FBA2, AT3G57750, JAX1, AO4, DUF5, ALG10, CRTISO, AT3G61111,
AT1G29952, AT3G52920, AT5G27990, FBA5, PSRP4, AT3G59210, AT1G80910, ACT11, AT1G20550, AT3G51940, CNGC14, AT4G37175, TCP1, RHD4, NIP3;1, AT1G35183, AT1G08710, HTA7, AT5G62840, AT1G07270, AT3G60690, AT1G29380, AT1G70000, PSAD-2, CRP4,
AT5G60050, EMB1873, AT5G04090, AAE14, AT2G43990, AT3G62630, AT1G06149, AT1G10880, UGT74E2, PQL3, AT5G53940, SRO5, AT4G32130, AT3G26760, AT3G25720, AT5G18590, AT2G41710, AT5G51630, GGT1, AT1G17860, CIPK19, AT5G01320, RAP2.2, CRT1a, AT4G13505,
AT5G08360, AT1G16480, PUB23, MIR158a, AT5G07730, UBP24, AT4G29970, AT1G30670, FYPP3, AT3G02460, AT3G53470, AT3G14205, FLA18, ATP5, RABG3A, AT1G20460, AT1G79100, AT4G15053, ARI1, AT1G23660, EDR2, AT5G63370, AT5G20045, AT3G46600, AT2G17975,
VSP2, AT4G16450, AT1G11145, NAC062, ARF16, AT4G00160, AT1G11112, TXR1, NRPE7, AT1G71370, AT1G72070, U2B'', AT2G01275, AT4G03610, NPC4, PLC5, PFA-DSP3, AT5G53045, AT4G37250, AT1G12460, CCS52A2, TAA1, AT5G52882, AT4G30490, AT2G16980,
AT2G16594, MTHFR1, AT5G54820, AT3G43420, AT1G72480, AT1G76640, AT5G51570, AT4G33770, AT3G42150, AT1G52720, CIPK23, AT1G19110, AT1G61415, AT5G58820, AT4G15680, VAB1, HST, VHA-A, AT2G41400, CDS5, AT5G38820, AT1G10400, AT5G02505, AT3G18430, AT2G21930,
AT1G28510, YDA, AT2G46230, ABCG30, AT3G22350, OTP81, AT1G71060, AT5G45560, AT1G48730, AT3G48230, AT2G19730, EMB2107, AT2G18245, VAL3, PAP21, AT3G04780, DRS1, AT5G39410, SDHAF2, AT1G15825, ATLIG4, BFT, MIR846, AT1G36070, AT2G33960,
AT1G17285, BNS, AT5G60160, AT2G38660, PDLP3, U12, NUDT17, AT3G19035, AT1G28590, AT1G23280, AT2G18860, NAPRT1, VEL2, AT3G43550, AT4G38010, AT2G24780, ISU2, CSD3, PHP, LCR53, AT1G30470, AFR, AT1G52870, AT5G37410, SHB1,
AT1G54840, COBL6, MIR395e, AT2G44320, AT3G04250, AT1G02350, AT1G68070, AT2G34160, AT4G31760, AT5G64910, RDR6, ASN3, AtLEA4-1, AT5G44770, AT2G27630, AGP7, AT5G49210, AMT1;5, AT1G61270, AT3G02700, AT1G21010, SCRL23, AT5G15948, AT5G02510, PPR40,
DI19, MT1B, AT5G65495, WDR55, AT1G63295, AT4G32342, NOP10, AT2G04650, AT5G63740, AT5G03430, CYP709B1, AT3G07025, AT3G21470, AT2G33190, AT3G43630, TCL1, AT5G66330, AT5G18475, GYRA, AT1G75170, PS1, ROPGEF9, DOG1, AT3G57630, AT4G29990,
AT4G33370, GEX2, AT1G63060, PAP2, CPSUFE, AT1G32880, AT5G19590, HUA2, AT1G32375, AT4G26820, AT3G57062, RTM3, CCX4, AT3G22580, AT4G13580, SEC, AT1G11950, AT5G22310, GC1, AT1G74370, AT5G42120, MIR169e, AT1G01310, SPL1, AT4G30240,
GC4, HB52, AT1G47400, AT3G56830, AT4G00525, AT4G02725, AT5G27980, AT4G00280, AT3G10900, AT5G11490, AT5G22890, MGT4, AT2G25510, AT4G35870, AT1G52710, AT3G15040, AT5G02080, AT1G51040, CPK13, WRKY45, CYP96A1, AT5G17650, AT4G00893, AT2G41945, PATL1,
AT5G59540, AT1G19660, GPP1, AT4G16695, AT3G13672, AT3G26080, AT3G52570, AT3G53220, AT1G15450, AT5G18015, AT2G46930, AT4G37170, ATSPO11-1, AT4G20920, AT5G60964, AT5G67150, KOB1, AT3G13223, ILL1, AT3G20978, AT5G52901, IWS2, CP33, MIR778, AT5G38920,
AT5G37420, AT5G48575, RGLG4, AT3G24506, AT1G34770, AT5G40520, AT3G47130, IGPD, BGAL3, AT4G38980, AT1G76110, AT3G03610, RTFL7, AT3G51930, PP2-B4, AT1G10890, AT5G65305, AT5G55400, AT5G40595, AT2G11891, AT5G24790, APK4, AT4G18950, AT1G34041, AT5G60350,
AT3G20980, THA2, NF-YC9, PGSIP2, BAT1, AT2G39500, AT3G22670, AT1G30070, ACR4, AT4G33905, AHBP-1B, AT4G00500, AT2G35736, AT4G01575, AT3G25970, TRIP-1, SAUR28, AT1G01453, LAC13, AT5G45490, PAP28, UCC2, AT5G64160, AT4G39050, PHR1,
JAG, AT4G32350, ARR15, AT2G20550, AT1G79190, AT3G13000, AT5G46170, CUL2, AT5G58595, AT3G53440, AT1G17930, AT2G42920, LBD24, AT2G20740, MIR172d, CXXS1, AT5G16110, ATKDSA2, AT5G46810, AT3G22421, AT1G80380, AT2G35470, AT1G79120, ECH2, AT5G35230,
AT3G60540, AT5G45230, AT1G68670, VLN2, AT2G19340, AT1G65295, NUDX23, AT1G29570, PHS1, AT4G34555, AT1G12830, AT5G66070, AT4G32175, AT2G21250, AT5G42060, AT5G47430, AT5G11600, AT5G50011, AT3G29785, AT5G64690, AT2G22620, STIPL1, AT2G25370, AT5G06180, AT1G76050,
AT5G54300, LecRK-I.9, AT4G21192, AT3G24820, AT4G13840, TCX2, AT3G06670, AT3G54625, AT1G53400, AT3G13150, DIC3, AT3G48030, AT1G04570, AT1G44780, AT3G04840, AT4G34220, GSR 1, XT2, AT1G32225, HTB4, AT2G34580, AT3G54450, AT3G02640, AT1G23770, AT4G22517,
AT1G08005, ELF4, AT2G19260, SHA1, AT1G27090, AT1G64295, SNRK2.3, CAD1, AT1G23160, AT3G24068, GER1, AT2G41360, AT2G17830, AT1G48170, AT4G04190, SKL2, AT2G46200, AT3G25233, KCS17, MAPKKK17, AT5G07330, AT2G28790, AT2G33815, AT5G13310, AT3G56220,
AT2G46100, CRK7, AT2G09795, CRCK3, AT3G08750, BMY3, AT3G02450, AT3G20340, PPa2, AT1G18550, AT2G36980, HPY2, AT5G09443, AT4G14385, TSK, AT1G76780, SPX4, AT1G35400, EB1C, AT3G20240, AGP22, AT2G25310, AT1G25988, AT3G05500, AT2G31800,
AT1G27550, LUH, HCEF1, STN8, RABA1b, BLH6, AT2G46787, AT5G67540, GLU2, AT5G60170, EMB2754, BGLU28, AT5G56160, AT3G63510, CDC48, APO3, PRA1.G1, AT3G29130, FRL2

Regulon: AT1G49560 binding targets
Family: G2like
Product: Homeodomain-like superfamily protein
GEO sample: GSM1925292
